silver nanoparticle hypersensitive
Caenorhabditis elegans, WormBase phenotype annotations

Animals respond to silver nanoparticles (AgNPs) at a lower concentration or a shorter exposure compared to control animals.

Identifier: WBPhenotype:0002251
Parent terms: is a silver hypersensitive

Genes whose perturbation gives this phenotype (10):
- C08A9.3 (SID1 transmembrane family member 1): (allele) WBPaper00040519
- mev-1 (Succinate dehydrogenase cytochrome b560 subunit, mitochondrial): (allele) WBPaper00040519
- mtl-2 (Metallothionein-2): (allele) WBPaper00040519
- numr-1 (PB1 domain-containing protein): (RNAi) WBPaper00049311
- numr-2 (PB1 domain-containing protein): (RNAi) WBPaper00049311
- pcs-1 (Glutathione gamma-glutamylcysteinyltransferase): (allele) WBPaper00040519
- pmk-1 (Mitogen-activated protein kinase pmk-1): (allele) WBPaper00044630; (RNAi) WBPaper00044630
- rol-8 (Cuticle collagen 6): (RNAi) WBPaper00049311
- sod-3 (Superoxide dismutase): (allele) WBPaper00040519
- T08G5.1 (Titin): (allele) WBPaper00040519
